Organism: Xenopus laevis
Source: Gene Ontology annotations
Aspect: biological process
Evidence codes: IEA electronic annotation; ISS sequence or structural similarity

Genes annotated directly (2):
- ikbke.S (inhibitor of nuclear factor kappa B kinase subunit epsilon S homeolog): acts upstream of or within, IEA
- slc15a4.L (solute carrier family 15 member 4 L homeolog): acts upstream of or within, ISS

Further genes annotated to more specific terms (20):
brcc3.L, ikbke.L, lats2.L, lats2.S, mapk8.L, myd88.L, myd88.S, ripk2.L, ripk2.S, tbk1.L, tifa.S, tlr1.L, tlr2.S, tlr5.L, tlr6.L, tlr7.L, traf3.L, traf3.S, unc93b1.L, xiap.L

GO term: positive regulation of innate immune response
Any process that activates or increases the frequency, rate or extent of the innate immune response, the organism's first line of defense against infection.
Identifier: GO:0045089
Synonyms: up regulation of innate immune response; up-regulation of innate immune response; upregulation of innate immune response
Parent terms: is a positive regulation of response to biotic stimulus; is a positive regulation of defense response; is a positive regulation of response to external stimulus; is a regulation of innate immune response; is a positive regulation of immune response
Regulates: positively regulates innate immune response
Child terms with annotated genes: activation of innate immune response (16); positive regulation of pattern recognition receptor signaling pathway (5)
